Organism: Rattus norvegicus
Source: Alliance of Genome Resources disease annotations
Evidence codes: IEA electronic annotation

Associated genes (16):
- H2-m10.6l (histocompatibility 2, M region locus 10.6 like): implicated via orthology, IEA based on HLA-B (Hsa)
- Enpp1 (ectonucleotide pyrophosphatase/phosphodiesterase 1): implicated via orthology, IEA based on Enpp1 (Mmu)
- RT1-A2 (RT1 class Ia, locus A2): implicated via orthology, IEA based on HLA-B (Hsa)
- B2m (beta-2 microglobulin): implicated via orthology, IEA based on B2M (Hsa)
- Col2a1 (collagen type II alpha 1 chain): implicated via orthology, IEA based on COL2A1 (Hsa)
- RT1-M2 (RT1 class Ib, locus M2): implicated via orthology, IEA based on HLA-B (Hsa)
- RT1-CE2 (RT1 class I, locus CE2): implicated via orthology, IEA based on HLA-B (Hsa)
- RT1-S3 (RT1 class Ib, locus S3): implicated via orthology, IEA based on HLA-B (Hsa)
- Tnf (tumor necrosis factor): implicated via orthology, IEA based on Tnf (Mmu)
- RT1-CE14 (RT1 class I, locus CE14): implicated via orthology, IEA based on HLA-B (Hsa)
- RT1-CE11 (RT1 class I, locus CE11): implicated via orthology, IEA based on HLA-B (Hsa)
- RT1-CE1 (RT1 class I, locus1): implicated via orthology, IEA based on HLA-B (Hsa)
- RT1-A1 (RT1 class Ia, locus A1): implicated via orthology, IEA based on HLA-B (Hsa)
- Il6 (interleukin 6): marker via orthology, IEA based on IL6 (Hsa)
- RT1-M10-ps4 (RT1 class I, locus M10, pseudogene 4): implicated via orthology, IEA based on HLA-B (Hsa)
- RT1-CE16 (RT1 class I, locus CE16): implicated via orthology, IEA based on HLA-B (Hsa)

Further genes annotated to more specific terms (41):
- Psmb9 (proteasome 20S subunit beta 9)
- Vip (vasoactive intestinal peptide)
- Aspn (asporin)
- Sod2 (superoxide dismutase 2)
- Tap2 (transporter 2, ATP binding cassette subfamily B member)
- Mmp1 (matrix metallopeptidase 1)
- Mmp1b (matrix metallopeptidase 1b (interstitial collagenase))
- Mmp3 (matrix metallopeptidase 3)
- Mthfr (methylenetetrahydrofolate reductase)
- Stat3 (signal transducer and activator of transcription 3)
- Tlr4 (toll-like receptor 4)
- RT1-Db1 (RT1 class II, locus Db1)
- Stat4 (signal transducer and activator of transcription 4)
- Ccr2 (C-C motif chemokine receptor 2)
- Jak2 (Janus kinase 2)
- Ptpn22 (protein tyrosine phosphatase, non-receptor type 22)
- RT1-B (RT1 class II, locus B)
- Kdm5a (lysine demethylase 5A)
- RT1-Bb (RT1 class II, locus Bb)
- Crp (C-reactive protein)
- Pecam1 (platelet and endothelial cell adhesion molecule 1)
- Ace (angiotensin I converting enzyme)
- Fcgr3a (Fc gamma receptor 3A)
- Pgf (placental growth factor)
- Il13 (interleukin 13)
- Tlr5 (toll-like receptor 5)
- Thbd (thrombomodulin)
- RT1-Ba (RT1 class II, locus Ba)
- Tap1 (transporter 1, ATP binding cassette subfamily B member)
- Cyp1a1 (cytochrome P450, family 1, subfamily a, polypeptide 1)
- Irak1 (interleukin-1 receptor-associated kinase 1)
- Ptger4 (prostaglandin E receptor 4)
- Tnfrsf1b (TNF receptor superfamily member 1B)
- Adipoq (adiponectin, C1Q and collagen domain containing)
- Il23r (interleukin 23 receptor)
- Ccl4 (C-C motif chemokine ligand 4)
- Il17a (interleukin 17A)
- Ano6 (anoctamin 6)
- RT1-Db2 (RT1 class II, locus Db2)
- Igfbp3 (insulin-like growth factor binding protein 3)
- Lta (lymphotoxin alpha)

Disease: spondyloarthropathy
Heterogeneous group of arthritic diseases sharing clinical and radiologic features. They are associated with the HLA-B27 ANTIGEN and some with a triggering infection. Most involve the axial joints in the SPINE, particularly the SACROILIAC JOINT, but can also involve asymmetric peripheral joints. Subsets include ANKYLOSING SPONDYLITIS; REACTIVE ARTHRITIS; PSORIATIC ARTHRITIS; and others.
Identifier: DOID:1123
Synonyms: spondarthropathy; spondylarthrosis; spondyloarthropathies
Parent terms: is a arthropathy
Child terms with annotated genes: reactive arthritis (15); spondylitis (42); psoriatic arthritis (15)
